retinitis pigmentosa 3
Xenopus laevis, Alliance of Genome Resources disease annotations

A retinitis pigmentosa that has material basis in mutation in the RPGR gene on chromosome Xp11.

Identifier: DOID:0110414
Synonyms: choroidoretinal degeneration with retinal reflex in heterozygous women; Progressive retinal atrophy, X-linked, type 1; Progressive retinal atrophy, X-linked, type 2; retinitis pigmentosa 15; RP15; RP3
Parent terms: is a X-linked monogenic disease; is a retinitis pigmentosa
Evidence codes: IEA electronic annotation

Associated genes (4):
- iqcb1.L (IQ motif containing B1 L homeolog): implicated via orthology, IEA based on IQCB1 (Hsa)
- rpgrip1l.L (RPGRIP1-like L homeolog): implicated via orthology, IEA based on RPGRIP1L (Hsa)
- iqcb1p.S (IQ motif containing B1 pseudogene S homeolog): implicated via orthology, IEA based on IQCB1 (Hsa)
- rpgr.S (retinitis pigmentosa GTPase regulator S homeolog): implicated via orthology, IEA based on RPGR (Hsa)
